Organism: Mus musculus
Source: miEAA, GO Annotations indirect mature

microRNAs (2):
mmu-miR-301b-3p mmu-miR-19b-3p

microRNA set: positive regulation of circadian sleep/wake cycle, non-REM sleep (GO:0046010)
